Organism: Mus musculus
Source: RegNetwork

Targets (4):
H3c10, H3c14, H3f3a, Nanog

Regulator: Rbmxl2 (RNA binding motif protein, X-linked-like 2)
